# HARS

Organism: Homo sapiens
Source: miEAA, NPInter mature

microRNAs (9):
hsa-miR-142-3p, hsa-miR-149-3p, hsa-miR-183-3p, hsa-miR-190a-5p, hsa-miR-190b-5p, hsa-miR-196b-3p, hsa-miR-342-3p, hsa-miR-493-5p, hsa-miR-5590-3p
